Gene list: DG(22:1n9/0:0/22:6n3)
Species: Homo sapiens
Database: Harmonizome dataset HMDB Metabolites of Enzymes
Link: http://www.hmdb.ca/metabolites/HMDB56266
Set type: metabolite
Association: protein-metabolite associations by manual literature curation
Measurement: association by literature curation

Genes (108):
- AGK (acylglycerol kinase)
- AKAP13 (A-kinase anchoring protein 13)
- ARAF (A-Raf proto-oncogene, serine/threonine kinase)
- ARHGAP29 (Rho GTPase activating protein 29)
- ARHGAP45 (Rho GTPase activating protein 45)
- ARHGEF2 (Rho/Rac guanine nucleotide exchange factor 2)
- ARHGEF28 (Rho guanine nucleotide exchange factor 28)
- AWAT1 (acyl-CoA wax alcohol acyltransferase 1)
- AWAT2 (acyl-CoA wax alcohol acyltransferase 2)
- BRAF (B-Raf proto-oncogene, serine/threonine kinase)
- CDC42BPA (CDC42 binding protein kinase alpha)
- CDC42BPB (CDC42 binding protein kinase beta)
- CDC42BPG (CDC42 binding protein kinase gamma)
- CDIPT (CDP-diacylglycerol--inositol 3-phosphatidyltransferase)
- CDS1 (CDP-diacylglycerol synthase 1)
- CDS2 (CDP-diacylglycerol synthase 2)
- CEL (carboxyl ester lipase)
- CHPT1 (choline phosphotransferase 1)
- CIT (citron rho-interacting serine/threonine kinase)
- DAGLA (diacylglycerol lipase alpha)
- DAGLB (diacylglycerol lipase beta)
- DEF8 (differentially expressed in FDCP 8 homolog)
- DGAT1 (diacylglycerol O-acyltransferase 1)
- DGAT2 (diacylglycerol O-acyltransferase 2)
- DGAT2L6 (diacylglycerol O-acyltransferase 2 like 6)
- DGKA (diacylglycerol kinase alpha)
- DGKB (diacylglycerol kinase beta)
- DGKD (diacylglycerol kinase delta)
- DGKE (diacylglycerol kinase epsilon)
- DGKG (diacylglycerol kinase gamma)
- DGKH (diacylglycerol kinase eta)
- DGKI (diacylglycerol kinase iota)
- DGKK (diacylglycerol kinase kappa)
- DGKQ (diacylglycerol kinase theta)
- GAL3ST1 (galactose-3-O-sulfotransferase 1)
- GMIP (GEM interacting protein)
- KSR1 (kinase suppressor of ras 1)
- KSR2 (kinase suppressor of ras 2)
- LIPC (lipase C, hepatic type)
- LIPE (lipase E, hormone sensitive type)
- LIPF (lipase F, gastric type)
- LIPG (lipase G, endothelial type)
- LPL (lipoprotein lipase)
- MOGAT1 (monoacylglycerol O-acyltransferase 1)
- MOGAT2 (monoacylglycerol O-acyltransferase 2)
- MOGAT3 (monoacylglycerol O-acyltransferase 3)
- MYO9B (myosin IXB)
- PCYT1A (phosphate cytidylyltransferase 1A, choline)
- PGS1 (phosphatidylglycerophosphate synthase 1)
- PITPNM1 (phosphatidylinositol transfer protein membrane associated 1)
- PLCB1 (phospholipase C beta 1)
- PLCB2 (phospholipase C beta 2)
- PLCB3 (phospholipase C beta 3)
- PLCB4 (phospholipase C beta 4)
- PLCD1 (phospholipase C delta 1)
- PLCD3 (phospholipase C delta 3)
- PLCD4 (phospholipase C delta 4)
- PLCE1 (phospholipase C epsilon 1)
- PLCG1 (phospholipase C gamma 1)
- PLCG2 (phospholipase C gamma 2)
- PLCH1 (phospholipase C eta 1)
- PLCH2 (phospholipase C eta 2)
- PLCZ1 (phospholipase C zeta 1)
- PLEKHM1 (pleckstrin homology and RUN domain containing M1)
- PLEKHM3 (pleckstrin homology domain containing M3)
- PLPP1 (phospholipid phosphatase 1)
- PLPP2 (phospholipid phosphatase 2)
- PLPP3 (phospholipid phosphatase 3)
- PNLIP (pancreatic lipase)
- PNLIPRP1 (pancreatic lipase related protein 1)
- PNLIPRP2 (pancreatic lipase related protein 2 (gene/pseudogene))
- PNLIPRP3 (pancreatic lipase related protein 3)
- PNPLA2 (patatin like domain 2, triacylglycerol lipase)
- PNPLA3 (patatin like domain 3, 1-acylglycerol-3-phosphate O-acyltransferase)
- PNPLA4 (patatin like domain 4, phospholipase and triacylglycerol lipase)
- PRKCA (protein kinase C alpha)
- PRKCB (protein kinase C beta)
- PRKCD (protein kinase C delta)
- PRKCE (protein kinase C epsilon)
- PRKCG (protein kinase C gamma)
- PRKCH (protein kinase C eta)
- PRKCI (protein kinase C iota)
- PRKCQ (protein kinase C theta)
- PRKCZ (protein kinase C zeta)
- PRKD1 (protein kinase D1)
- PRKD2 (protein kinase D2)
- PRKD3 (protein kinase D3)
- RAF1 (Raf-1 proto-oncogene, serine/threonine kinase)
- RAPGEF2 (Rap guanine nucleotide exchange factor 2)
- RASGRP1 (RAS guanyl releasing protein 1)
- RASGRP2 (RAS guanyl releasing protein 2)
- RASGRP4 (RAS guanyl releasing protein 4)
- RASSF1 (Ras association domain family member 1)
- ROCK1 (Rho associated coiled-coil containing protein kinase 1)
- ROCK2 (Rho associated coiled-coil containing protein kinase 2)
- SGMS1 (sphingomyelin synthase 1)
- SGMS2 (sphingomyelin synthase 2)
- SLC27A1 (solute carrier family 27 member 1)
- STAC3 (SH3 and cysteine rich domain 3)
- TNS2 (tensin 2)
- TRPC3 (transient receptor potential cation channel subfamily C member 3)
- TRPC6 (transient receptor potential cation channel subfamily C member 6)
- TRPC7 (transient receptor potential cation channel subfamily C member 7)
- UNC13A (unc-13 homolog A)
- UNC13B (unc-13 homolog B)
- UNC13C (unc-13 homolog C)
- VAV2 (vav guanine nucleotide exchange factor 2)
- VAV3 (vav guanine nucleotide exchange factor 3)
